developmental and epileptic encephalopathy 118
Rattus norvegicus, Rat Genome Database disease ontology annotations

A developmental and epileptic encephalopathy that is characterized by early-onset refractory epilepsy, severe global developmental delay usually with absent speech, hypotonia evolving to spastic quadriparesis, nystagmus, cortical visual impairment, and hematologic abnormalities that has material basis in heterozygous mutation in the TMEM63B gene on chromosome 6p21.

Identifier: DOID:0061176
Parent terms: is a autosomal dominant disease; is a developmental and epileptic encephalopathy
Evidence codes: ISO sequence orthology

Genes annotated directly (1):
- Tmem63b (transmembrane protein 63B): ISO from OMIM; ISO from ClinVar PMID:25741868
